Organism: Xenopus laevis
Source: Gene Ontology annotations
Aspect: biological process
Evidence codes: IEA electronic annotation

Genes annotated directly: acts upstream of or within, IEA (26):
acod1.L, acod1lb.L, camp.L, cd40.L, cd40.S, cxcl10.L, cxcl10.S, cxcl12.L, cxcl12.S, cxcl13.L, cxcl2.S, cxcl8a.2.L, cxcl8a.2.S, cxcl8a.L, cxcl8a.S, cxcl8b.2.L, cxcl8b.S, ifn3.S, ifngr1.S, ikbke.L, lyn.L, lyn.S, tbk1.L, tnfrsf11a.L, was.L,
was.S

Further genes annotated to more specific terms (77):
- agtr2.L (angiotensin II receptor type 2 L homeolog)
- batf.L (basic leucine zipper transcription factor, ATF-like L homeolog)
- bpi.4.L (bactericidal permeability increasing protein, gene 4 L homeolog)
- bpi.L (bactericidal permeability increasing protein (provisional) L homeolog)
- bpi5.L (bactericidal permeability increasing protein 5 L homeolog)
- c3.L (complement C3 L homeolog)
- casp1.L (caspase 1 L homeolog)
- casp1.S (caspase 1 S homeolog)
- ccr2.L (chemokine (C-C motif) receptor 2 L homeolog)
- ccr7.L (C-C motif chemokine receptor 7 L homeolog)
- ccr7.S (C-C motif chemokine receptor 7 S homeolog)
- colec11.L (collectin subfamily member 11 L homeolog)
- cybc1.L (cytochrome b-245 chaperone 1 L homeolog)
- dapk1.L (death associated protein kinase 1 L homeolog)
- dapk1.S (death associated protein kinase 1 S homeolog)
- dhx15.S (DEAH-box helicase 15 S homeolog)
- fcn1.L (ficolin 1 L homeolog)
- fcn1.S (ficolin 1 S homeolog)
- ifnl1.S (type III intron-containing interferon 1 S homeolog)
- ifnl2.L (type III intron-containing interferon 2 L homeolog)
- ifnl4.L (type III intron-containing interferon 4 L homeolog)
- ifnl5.L (type III intron-containing interferon 5 L homeolog)
- ifnl9.L (type III intron-containing interferon 9 L homeolog)
- il17bl.S (interleukin 17B like S homeolog)
- il17c.L (interleukin 17C L homeolog)
- il17c.S (interleukin 17C S homeolog)
- il17d.S (interleukin 17D S homeolog)
- il1b.S (interleukin 1 beta S homeolog)
- irak1.S (interleukin 1 receptor associated kinase 1 S homeolog)
- irak4.L (interleukin 1 receptor associated kinase 4 L homeolog)
- jagn1.L (jagunal homolog 1 L homeolog)
- jak2.L (Janus kinase 2 (a protein tyrosine kinase) L homeolog)
- leap2.L (liver expressed antimicrobial peptide 2 L homeolog)
- leap2.S (liver expressed antimicrobial peptide 2 S homeolog)
- levi.L (levitide L homeolog)
- magainins.L (magainins L homeolog)
- MGC79670.L (MGC79670 protein L homeolog)
- mid1l2.L (E3 ubiquitin-protein ligase Midline-1-like L homeolog)
- pglyrp1.S (peptidoglycan recognition protein 1 S homeolog)
- pgq.L (preproprotein pGQ L homeolog)
- pld3.L (phospholipase D family member 3 L homeolog)
- ppp1r11.L (protein phosphatase 1 regulatory inhibitor subunit 11 L homeolog)
- pycard.L (PYD and CARD domain containing L homeolog)
- rab14.S (RAB14, member RAS oncogene family S homeolog)
- rarres2.L (retinoic acid receptor responder (tazarotene induced) 2 L homeolog)
- ripk2.L (receptor interacting serine/threonine kinase 2 L homeolog)
- ripk2.S (receptor interacting serine/threonine kinase 2 S homeolog)
- rsad2.L (radical S-adenosyl methionine domain containing 2 L homeolog)
- rsad2.S (radical S-adenosyl methionine domain containing 2 S homeolog)
- samhd1.L (SAM domain and HD domain 1 L homeolog)
- sh2d1a.L (SH2 domain containing 1A L homeolog)
- stat1.L (signal transducer and activator of transcription 1 L homeolog)
- stat1.S (signal transducer and activator of transcription 1 S homeolog)
- stat4.L (signal transducer and activator of transcription 4 L homeolog)
- tifa.S (TRAF-interacting protein with forkhead-associated domain S homeolog)
- tlr1.L (toll-like receptor 1 L homeolog)
- tlr2.S (toll like receptor 2 S homeolog)
- tlr3.L (toll like receptor 3 L homeolog)
- tlr6.L (toll like receptor 6 L homeolog)
- traf3.L (TNF receptor associated factor 3 L homeolog)
- traf3.S (TNF receptor associated factor 3 S homeolog)
- trim14.S (tripartite motif containing 14 S homeolog)
- trim21.L (tripartite motif containing 21 L homeolog)
- trim25.L (tripartite motif containing 25 L homeolog)
- trim25.S (tripartite motif containing 25 S homeolog)
- trim39l.2.S (tripartite motif containing 39 like gene 2 S homeolog)
- trim39l.L (tripartite motif containing 39 like gene 1 L homeolog)
- trim47.L (tripartite motif containing 47 L homeolog)
- trim65.L (tripartite motif containing 65 L homeolog)
- trim8.L (tripartite motif containing 8 L homeolog)
- trim8.S (tripartite motif containing 8 S homeolog)
- XB22065625.L (uncharacterized XB22065625 L homeolog)
- XB5729975.S (novel C3HC4 type (RING finger) and B-box zinc finger protein with SPRY domain S homeolog)
- XB5762393.S (provisional ortholog of tripartite motif containing 25 S homeolog)
- XB5765006.S (provisional ortholog of tripartite motif containing 25 S homeolog)
- XB5772270.L (provisional ortholog of tripartite motif containing 25 L homeolog)
- xt6l.L (XT-6 like precursor L homeolog)

GO term: defense response
Reactions, triggered in response to the presence of a foreign body or the occurrence of an injury, which result in restriction of damage to the organism attacked or prevention/recovery from the infection caused by the attack.
Identifier: GO:0006952
Synonyms: defence response; physiological defense response
Parent terms: is a response to stress
Child terms with annotated genes: respiratory burst involved in defense response (1); inflammatory response (18); cellular defense response (1); defense response to bacterium (9); defense response to fungus (1); defense response to virus (29); defense response to other organism (51)
